GO term: purine ribonucleoside monophosphate biosynthetic process
Species: Dictyostelium discoideum
Database: Gene Ontology annotations
Description: The chemical reactions and pathways resulting in the formation of purine ribonucleoside monophosphate, a compound consisting of a purine base linked to a ribose sugar esterified with phosphate on the sugar.
Identifier: GO:0009168
Synonyms: purine ribonucleoside monophosphate anabolism; purine ribonucleoside monophosphate biosynthesis; purine ribonucleoside monophosphate formation; purine ribonucleoside monophosphate synthesis
Parent terms: is a purine nucleoside monophosphate biosynthetic process; is a ribonucleoside monophosphate biosynthetic process; is a purine ribonucleoside monophosphate metabolic process
Child terms with annotated genes: AMP biosynthetic process (5); GMP biosynthetic process (3); IMP biosynthetic process (9)
Aspect: biological process
Evidence codes: IEA electronic annotation

Genes annotated directly (1):
- amdA (AMP deaminase): involved in, IEA

Further genes annotated to more specific terms (14):
- purD (phosphoribosylamine-glycine ligase)
- purL (phosphoribosylformylglycinamide synthase)
- purN (phosphoribosylglycinamide formyltransferase)
- aprt (adenine phosphoribosyltransferase)
- purB (adenylosuccinate lyase)
- DDB_G0287985 (hypothetical protein)
- purC/E (phosphoribosylaminoimidazole carboxylase)
- guaB (IMP dehydrogenase)
- purH (AICAR transformylase / IMP cyclohydrolase)
- purF (phosphoribosylpyrophosphate amidotransferase)
- hprT (hypoxanthine phosphoribosyltransferase)
- purA (adenylosuccinate synthetase)
- guaA (GMP synthetase)
- adk (ATP:adenosine 5'-phosphotransferase)
